Relations of Homo sapiens PPT1 in MSigDB transcription factor motif sets, through Pathway Commons

PPT1 has its expression controlled by SREBF1.